microRNA family: miR-339-5p (seed CCCUGUC)
Species: Homo sapiens
Database: TargetScanHuman 8.0
Description: Members: hsa-miR-339-5p UCCCUGUCCUCCAGGAGCUCACG
Method: default predictions from seed matches in 3' UTRs; a lower score predicts stronger repression

Cumulative weighted context++ score -0.4 or lower (21):
- ALKBH1 (alkB homolog 1, histone H2A dioxygenase)
- SERTAD4 (SERTA domain containing 4)
- ZDHHC22 (zDHHC palmitoyltransferase 22)
- TLE3 (TLE family member 3, transcriptional corepressor)
- ZNF689 (zinc finger protein 689)
- RNASE7 (ribonuclease A family member 7)
- CNNM4 (cyclin and CBS domain divalent metal cation transport mediator 4)
- GTF2I (general transcription factor IIi)
- COPZ1 (coat protein complex I subunit zeta 1)
- LHX6 (LIM homeobox 6)
- HNRNPA1 (heterogeneous nuclear ribonucleoprotein A1)
- EMILIN2 (elastin microfibril interfacer 2)
- BRMS1L (BRMS1 like transcriptional repressor)
- LINC03040 (long independently transcribed non-coding RNA 3040)
- NIF3L1 (NGG1 interacting factor 3 like 1)
- NOVA1 (NOVA alternative splicing regulator 1)
- PFKFB3 (6-phosphofructo-2-kinase/fructose-2,6-biphosphatase 3)
- SLA (Src like adaptor)
- TMEM183A (transmembrane protein 183A)
- NNAT (neuronatin)
- BACE1 (beta-secretase 1)

Score from -0.4 to -0.2 (62):
- ABL2 (ABL proto-oncogene 2, non-receptor tyrosine kinase)
- TMEM119 (transmembrane protein 119)
- USF2 (upstream transcription factor 2, c-fos interacting)
- ANKRD65 (ankyrin repeat domain 65)
- HNRNPK (heterogeneous nuclear ribonucleoprotein K)
- SLX4IP (SLX4 interacting protein)
- ACTR1A (actin related protein 1A)
- TMEM178B (transmembrane protein 178B)
- SLC4A10 (solute carrier family 4 member 10)
- STOX2 (storkhead box 2)
- P2RY2 (purinergic receptor P2Y2)
- RHOF (ras homolog family member F, filopodia associated)
- ANKRD52 (ankyrin repeat domain 52)
- LYVE1 (lymphatic vessel endothelial hyaluronan receptor 1)
- KLF11 (KLF transcription factor 11)
- PEA15 (proliferation and apoptosis adaptor protein 15)
- BEND3 (BEN domain containing 3)
- MTMR3 (myotubularin related protein 3)
- ZNF385B (zinc finger protein 385B)
- ARHGAP29 (Rho GTPase activating protein 29)
- SNX27 (sorting nexin 27)
- CDC25A (cell division cycle 25A)
- FAM167A (family with sequence similarity 167 member A)
- ZNF275 (zinc finger protein 275)
- RBM27 (RNA binding motif protein 27)
- PLEKHH3 (pleckstrin homology, MyTH4 and FERM domain containing H3)
- PHLDA3 (pleckstrin homology like domain family A member 3)
- PHC1 (polyhomeotic homolog 1)
- MYO1C (myosin IC)
- P3H1 (prolyl 3-hydroxylase 1)
- MAP3K10 (mitogen-activated protein kinase kinase kinase 10)
- CDK14 (cyclin dependent kinase 14)
- PDZD4 (PDZ domain containing 4)
- BCL6 (BCL6 transcription repressor)
- FHL1 (four and a half LIM domains 1)
- TSLIG3A (tRNA splicing ligase complex subunit 3A)
- CYTH1 (cytohesin 1)
- HOXA11 (homeobox A11)
- NF2 (NF2, moesin-ezrin-radixin like (MERLIN) tumor suppressor)
- SCAMP5 (secretory carrier membrane protein 5)
- C1QTNF2 (C1q and TNF related 2)
- IER5 (immediate early response 5)
- ARHGAP36 (Rho GTPase activating protein 36)
- ARRDC3 (arrestin domain containing 3)
- AKAP10 (A-kinase anchoring protein 10)
- TSPAN9 (tetraspanin 9)
- SYNRG (synergin gamma)
- TMEM79 (transmembrane protein 79)
- PTP4A1 (protein tyrosine phosphatase 4A1)
- FBXO30 (F-box protein 30)
- SERTAD1 (SERTA domain containing 1)
- PLEKHH1 (pleckstrin homology, MyTH4 and FERM domain containing H1)
- NRXN1 (neurexin 1)
- CNOT6 (CCR4-NOT transcription complex subunit 6)
- MMP15 (matrix metallopeptidase 15)
- PLPP3 (phospholipid phosphatase 3)
- SCAMP2 (secretory carrier membrane protein 2)
- VCP (valosin containing protein)
- CERS4 (ceramide synthase 4)
- LSM14B (LSM family member 14B)
- KIRREL1 (kirre like nephrin family adhesion molecule 1)
- ELOVL2 (ELOVL fatty acid elongase 2)

Score weaker than -0.2, or not scored (123):
TRPC3, UBE3A, APBA1, KIF1B, AKIRIN1, ACAP2, CENPP, BRSK1, PDE4D, SPTBN2, GEMIN6, HSD17B8, LDLRAD3, PPP6R2, TMEM120B, CFAP298, FRS2, BYSL, MDGA1, JAKMIP2, CASD1, CNNM2, BCL2L11, LANCL3, AC137932.1,
MMP24, ANXA11, ERBB4, KMT2A, POLR2H, PRUNE2, MAPRE1, SYNGAP1, KCND3, BCLAF1, CLPB, SLC7A6OS, CAPZB, NFE2L1, CELF6, TNPO3, NRP2, RGP1, ZBTB8B, NEDD4L, BLCAP, HAP1, POMT2, AMIGO1, FAM3A,
SHISA7, ZNF695, KDM7A, USP8, YWHAZ, CTNNBL1, SLC14A2, CHD1, VPS4A, IGF2BP1, PDF, SLC24A3, SLC44A1, LIG3, SLC6A4, PCDH17, GPR62, WIPF3, NFASC, ZNRF2, CFAP263, FOSL2, TNRC6C, KCNK5, PCDH1,
SESN3, UBN2, ONECUT2, RNF169, AIRE, BTBD9, ZBED4, PODXL, DNAJC21, CTIF, TPRG1, ZBTB8A, RUNX1T1, FBXO28, ATG7, NDUFB9, RP11-343C2.12, PHF8, PURB, PRDM6, FLT1, CDK13, DLG3, UNC5C, ICOSLG,
SLC22A17, JCAD, PURG, VAT1, SNX30, ERI3, BAZ2B, NFIB, PPARGC1B, ZBTB7B, EPHA4, THRA, ZBTB43, RORB, JOSD1, ADGRL1, COG8, PLD1, MED1, ZBTB16, DAAM2, TMEM170B, NACC1
